microRNA: mmu-miR-122b-3p
Species: Mus musculus
Database: DIANA-TarBase v9

Targets supported by HITS-CLIP (5):
- Hipk1 (homeodomain interacting protein kinase 1)
- Hycc2 (hyccin PI4KA lipid kinase complex subunit 2)
- Patl1 (protein associated with topoisomerase II homolog 1 (yeast))
- Zfhx3 (zinc finger homeobox 3)
- Zmiz1 (zinc finger, MIZ-type containing 1)
